# Vascular calcification

Organism: Homo sapiens
Source: DisGeNET, all sources
Class: Disease or Syndrome

Score 0.3 or more (2):
- MGP (matrix Gla protein)
- CTNNB1 (catenin beta 1)

Score 0.1 to 0.3 (10):
- PTH (parathyroid hormone)
- AHSG (alpha 2-HS glycoprotein)
- BGLAP (bone gamma-carboxyglutamate protein)
- BMP2 (bone morphogenetic protein 2)
- RUNX2 (RUNX family transcription factor 2)
- GALNT3 (polypeptide N-acetylgalactosaminyltransferase 3)
- GBA1 (glucosylceramidase beta 1)
- TNFRSF11B (TNF receptor superfamily member 11b)
- FGF23 (fibroblast growth factor 23)
- KL (klotho)

Score below 0.1, mostly text-mined (245):
POU1F1 SLC20A1 SPP1 SOST MSX2 FGF21 APOE BTF3P11 CASR ELN GAS6 PPARG TNF MIR223 TNFSF11 ADIPOQ AR ATF4 BMP7 MAPK14 GABPA GLA IL6 LDLR NFE2L2
ENPP1 SORT1 SGK1 SLC20A2 TNFSF10 ACTB AGER AGT AKT1 ALB ALPP ATHS BMP4 CMKLR1 CORT EPO MTOR GGCX HMGB1 RBPJ TNFRSF9 LEP LGALS3 LPA SMAD1
MMP2 S100A12 SLPI TAGLN TLR4 VDR BECN1 CCL27 SIRT1 ATRNL1 PDLIM3 TRPM7 NAT10 ANKH VKORC1 ADM2 ASRGL1 UCMA C1QL3 MIR145 MIR155 MIR29B1 MIR29B2 MIR30B ACVR2A
PARP1 AGTR2 ALPL ANPEP ANXA6 APEX1 ABCC6 STS BMPR2 BTK TSPO DDR1 CALCA CALU CAPN1 RUNX3 CCNT1 CCNT2 ENTPD1 CDC42 CDK9 CDKN2A CHRM3 COMP CRK
CRP CYP27B1 DAPK1 DAPK3 DMD DMP1 DPP4 EDN1 EDNRA EDNRB F2 ACSL3 PTK2B EFEMP1 FGF2 FGFR1 MSTN GHRH GPLD1 GRP GSK3A GSK3B GZMB HDAC1 HGF
HSPA1A HSPA1B IGF1R IKBKB CXCL8 IL18 ITGA2 LOX MDM2 MMP3 MMP10 MT-CO1 NR4A2 NEDD4 NOS3 NOTCH1 NT5E SERPINE1 PRKN PCNA PDK4 ENPP3 PECAM1 PLD1 PLD2
PRKAA1 PRKAA2 PRKAB1 PRKCA MAPK1 PTGS1 PTGS2 PTHLH PTX3 MOK RARRES2 RCN2 REN S100A1 S100B SDC4 SFRP2 SHMT1 SLC2A1 SLC34A1 SNAI2 SMARCA4 SORL1 SOX2 SOX9
ADAM17 PPP1R11 TEAD1 THBD TLR2 TNFAIP3 TP53 TRPC3 BEST1 WNT1 WNT5A WNT8B AIMP2 TFPI2 FZD4 TNFRSF11A NAT8 PDLIM7 CD163 GRAP2 GAL3ST1 GDF15 PTGES HDAC9 HDAC4
ABCB6 RBM12 GLYAT MAEA MICU1 SLC35A1 AHSA1 HPSE PPARGC1A ADAMTS7 KDM4B RNF19A POLDIP2 FBXO8 IL37 TNFRSF12A CASZ1 SELENOS METTL14 XYLT2 FBRS MUL1 CCDC51 SETD7 DBA2
VASN SNHG29 KLB CBLL2 RLS1 PHACTR1 MIR126 MIR143 MIR146A MIR203A MIR29A MIR30C1 MIR30C2 MIR34A MIR34B MIR133B MIR302B PGR-AS1 CST12P H3P10

UMLS: C0342649
